microRNA set: ADCK5
Species: Homo sapiens
Database: miEAA, NPInter mature

microRNAs (13):
- hsa-miR-1197
- hsa-miR-1205
- hsa-miR-122-3p
- hsa-miR-1236-3p
- hsa-miR-147a
- hsa-miR-199a-3p
- hsa-miR-199b-3p
- hsa-miR-4270
- hsa-miR-574-3p
- hsa-miR-592
- hsa-miR-661
- hsa-miR-665
- hsa-miR-766-3p
